favism
Mus musculus, Alliance of Genome Resources disease annotations

A glucosephosphate dehydrogenase deficiency characterized by a hemolytic reaction to consumption of broad beans.

Identifier: DOID:13628
Synonyms: Favisms; nonspherocytic hemolytic anemia due to G6PD deficiency
Parent terms: is a X-linked monogenic disease; is a congenital nonspherocytic hemolytic anemia; is a glucosephosphate dehydrogenase deficiency; is a Plant Poisoning; is a Foodborne Diseases
Evidence codes: TAS traceable author statement

Associated genes (1):
- G6pdx (glucose-6-phosphate dehydrogenase X-linked): implicated, TAS (G6pdx<a-m1Neu>) PMID:3377761; TAS (G6pdx<a-m1Neu>) PMID:12777375; TAS (G6pdx<a-m1Neu>) PMID:14751857
